histone H3K36 methyltransferase activity
Schizosaccharomyces pombe, Gene Ontology annotations

Catalysis of the reaction: S-adenosyl-L-methionine + histone H3 L-lysine (position 36) = S-adenosyl-L-homocysteine + histone H3 N6-methyl-L-lysine (position 36). This reaction is the addition of a methyl group to the lysine residue at position 36 of the histone H3 protein.

Identifier: GO:0046975
Synonyms: histone H3K36 methylase activity; histone lysine N-methyltransferase activity (H3-K36 specific); histone methylase activity (H3-K36 specific); histone methyltransferase activity (H3-K36 specific); histone-H3K36 methyltransferase activity
Parent terms: is a protein-lysine N-methyltransferase activity; is a histone H3 methyltransferase activity
Child terms with annotated genes: histone H3K36 dimethyltransferase activity (1); histone H3K36 trimethyltransferase activity (1)
Aspect: molecular function
Evidence codes: IBA biological aspect of ancestor; IDA direct assay; IEA electronic annotation

Genes annotated directly (1):
- set2 (histone lysine H3-K36 methyltransferase Set2): enables, IEA; IBA

Shown not to apply (1):
- set7 (histone lysine methyltransferase Set7): enables, IDA PMID:30773398
